podocyte apoptotic process
Homo sapiens, Gene Ontology annotations

Any apoptotic process in a glomerular visceral epithelial cell.

Identifier: GO:1903210
Synonyms: glomerular podocyte apoptotic process; glomerular visceral epithelial cell apoptotic process
Parent terms: is a epithelial cell apoptotic process
Aspect: biological process
Evidence codes: IEA electronic annotation

Genes annotated directly (2):
- ABL1 (ABL proto-oncogene 1, non-receptor tyrosine kinase): involved in, IEA
- EDNRA (endothelin receptor type A): involved in, IEA
